# autosomal recessive intellectual developmental disorder 39

Organism: Xenopus tropicalis
Source: Alliance of Genome Resources disease annotations
Evidence codes: IEA electronic annotation

An autosomal recessive intellectual developmental disorder that has material basis in homozygous mutation in the TTI2 gene on chromosome 8p12.

Associated genes (1):
- tti2 (TELO2 interacting protein 2): implicated via orthology, IEA based on TTI2 (Hsa)

Identifier: DOID:0081204
Synonyms: Mental Retardation, Autosomal Recessive 39; MRT39; SEVERE INTELLECTUAL DISABILITY-SHORT STATURE-BEHAVIORAL ABNORMALITIES-FACIAL DYSMORPHISM SYNDROME; TTI2-RELATED CONDITION
Parent terms: is a autosomal recessive intellectual developmental disorder
